# GOBP_RETROGRADE_PROTEIN_TRANSPORT_ER_TO_CYTOSOL

Organism: Homo sapiens
Source: MSigDB 2026.2.Hs, GO biological process

retrograde protein transport, ER to cytosol

Members (30):
AFG2B, AUP1, BCAP29, BCAP31, BRSK2, DERL1, DERL2, DERL3, EDEM1, EDEM2, ERLEC1, FAF2, HERPUD1, HM13, HSP90B1, NPLOC4, OS9, RHBDD1, SEC61B, SEL1L, SELENOS, SVIP, SYVN1, TMEM129, UBAC2,
UBE2G2, UBE2J1, UFD1, VCP, YOD1

Exact source: GO:0030970
